Disease: hypogonadotropic hypogonadism 15 with or without anosmia
Species: Homo sapiens
Database: Alliance of Genome Resources disease annotations
Description: A hypogonadotropic hypogonadism that has material basis in mutation in the HS6ST1 gene on chromosome 2q14, sometimes in association with mutations in other genes.
Identifier: DOID:0090075
Synonyms: HH15
Parent terms: is a autosomal dominant disease; is a hypogonadotropic hypogonadism; is a Olfaction Disorders
Evidence codes: IAGP association of genotype and phenotype

Associated genes (1):
- HS6ST1 (heparan sulfate 6-O-sulfotransferase 1): implicated, IAGP
